Organism: Mus musculus
Source: MSigDB 2026.2.Mm, GO biological process

Members (45):
Aars1 Armc10 Atad5 Atm Bcl2l12 Bdkrb2 Cd44 Cd74 Cep63 Dyrk1a Dyrk3 Ell3 Fbxo31 Hapstr1 Kdm1a Marchf7 Mdm2 Mdm4 Mif Mlxipl Morn3 Muc1 Nop53 Pcbp4 Ppef1
Prkn Psmd10 Pttg1ip Rad54b Rbx1 Rffl Rnf34 Rrm2b Rrn3 Senp2 Sh3glb1 Sirt1 Snai1 Snai2 Taf3 Triap1 Twist1 Ufl1 Yju2 Zfp385a

Gene list: GOBP_NEGATIVE_REGULATION_OF_SIGNAL_TRANSDUCTION_BY_P53_CLASS_MEDIATOR
negative regulation of signal transduction by p53 class mediator
Exact source: GO:1901797
